Organism: Homo sapiens
Source: TFLink, small-scale evidence

Targets (3):
- NR2C2 (nuclear receptor subfamily 2 group C member 2): chromatin immunoprecipitation assay, inferred by curator [GTRD, ReMap, TRRUST]; PMID 29087512, 21126370, 29126285, 27924024
- MCL1 (MCL1 apoptosis regulator, BCL2 family member): chromatin immunoprecipitation assay, inferred by curator [GTRD, ReMap, TRRUST]; PMID 29087512, 29126285, 27924024, 21846680
- FOS (Fos proto-oncogene, AP-1 transcription factor subunit): chromatin immunoprecipitation assay, inferred by curator [FANTOM4_via_DoRothEA, GTRD, KEGG_via_DoRothEA, ReMap, TRED, TRRUST]; PMID 29126285, 27899662, 11846562, 12242287, 20211142, 9734357 and 4 more

Transcription factor: ELK4 (ETS transcription factor ELK4)
